Organism: Canis lupus familiaris
Source: Gene Ontology annotations
Aspect: cellular component
Evidence codes: IBA biological aspect of ancestor; IEA electronic annotation; ISS sequence or structural similarity

Genes annotated directly (4):
- ADGRE2 (adhesion G protein-coupled receptor E2): located in, ISS
- ARHGAP44 (Rho GTPase activating protein 44): is active in, IBA | located in, IEA
- EPHA2 (EPH receptor A2): located in, IEA
- MYO1G (myosin IG): located in, IEA

Further genes annotated to more specific terms (112):
A0A8I3P5T9, ADGRV1, AIF1, AIF1L, AKAP5, ANTXR1, APC, APC2, APPL2, ARHGEF2, ARHGEF4, ATP6AP2, C2CD5, CD44, CDC42, CHRNA7, CIB1, CIB2, CIB3, CLCN2, CNTNAP2, DAGLA, DIAPH1, DLC1, DPP4,
EGFR, EPB41L5, EPS8, EPS8L1, EPS8L2, EPS8L3, ERBB2, FAM107A, FAP, FGR, GABRA1, GABRA2, GABRA3, GABRA4, GABRA5, GABRE, GABRG1, GABRG2, GABRG3, GPER1, GRIA1, HIP1R, ICAM5, INPP5K, ITGA5,
ITGAV, ITGB1, ITGB3, JCAD, KCNA2, KCNB1, KCNC1, KCNC2, KCNC3, KCNC4, KCNN4, LAMP5, LOC119866928, LOC403934, LOC484897, MACF1, MTMR9, MTSS2, MYO1C, MYO6, NCKAP1, PACSIN1, PACSIN2, PDPN, PDXP,
PIP5K1A, PKHD1L1, PLA2G4F, PLCG1, PLCG2, PLEK2, PLEKHO1, PLXND1, PPP1R9B, PSD, PSD2, PSD3, PSD4, PTPRJ, RAB40B, RAP2A, RASGRP2, RIPOR2, RPS3, SGCE, SH3BGRL3, SH3YL1, SHISA6, SHISA7, SHISA8,
SHISA9, SLC39A6, SPRY2, SYNE2, SYNJ2, TESC, THEM4, TRPC2, TRPV1, USH2A, VASP, WWC1

GO term: leading edge membrane
The portion of the plasma membrane surrounding the leading edge of a motile cell.
Identifier: GO:0031256
Parent terms: is a cellular anatomical structure; part of plasma membrane; part of cell leading edge
Child terms with annotated genes: lamellipodium membrane (23); ruffle membrane (60); neuron projection membrane (36)
